# STB5 (Stb5p)

Organism: Saccharomyces cerevisiae
Source: ChIP-Atlas target genes
Method: ChIP-seq peaks within 1 kb of the transcription start site, averaged over public experiments; at most 1,000 genes are listed

Genes ranked by mean peak score (636):
TAL1, GND1, SOL3, MPC2, YLR162W, YLR161W, YLR159W, YLR156W, RRT15, TOF1, GOR1, KNH1, YEF1, TKL1, ALD6, YAP1801, YLR152C, ZWF1, RIO1, GCY1, HEM1, COX20, YDR248C, YMR315W, PRE5,
PAF1, STB5, RPS12, SNQ2, SNF11, IPT1, SFC1, RPL43B, RPL37A, YDR249C, YDR061W, YPR015C, SFP1, DUS3, YAP6, SWM1, ADR1, YOL155W-A, MGA1, HOG1, DSD1, IDP2, IDH2, IDH1, ADH6,
APT2, YER138W-A, YLR159C-A, YLR157C-C, YLR156C-A, YLR154C-H, ECM11, IMA5, HXT8, YMR247W-A, RKR1, GLN1, DCD1, CRP1, YML054C-A, NDE1, YOR192C-B, YOR161C-C, YDR034C-D, YDR034C-C, PNS1, IXR1, UTR5, MTC7, HYP2,
ANP1, YOR192C-C, RGM1, RHB1, MET17, HRI1, HIT1, YOL103W-A, YLR256W-A, YGR038C-A, YDR261C-C, ARA1, SVF1, MRP1, YML040W, YLR227W-A, YJR026W, YIL060W, SNP1, EFT2, EFT1, ATO3, GLC7, ALT2, BMH1,
FOX2, YPL257W-A, YLR157C-A, YER137C-A, YDR365W-A, YPR158C-C, YGR027W-A, YCL021W-A, MTH1, YPL257W-B, YLR157C-B, YJR027W, YER138C, YPR137C-A, YAR010C, YOL103W-B, YML039W, YDR261C-D, ALD4, HXT13, YPR158W-A, YOR142W-A, YDR098C-A, YBR012W-A, YMR051C,
YML045W-A, YGR161C-C, YER159C-A, YDR316W-A, MSC6, YHC1, ECM38, SPO73, ACA1, SMT3, GNP1, YJR028W, YPR137C-B, YVC1, TCB1, YOR142W-B, YGR161C-D, HAP4, YPR158W-B, SER1, RPS30B, FYV12, ISU1, GIP3, YBR012W-B,
YDR261W-A, YMR050C, YNL054W-A, YER160C, YLR035C-A, UIP4, YML045W, YDR316W-B, PHD1, YDR210W-A, YGR038C-B, YDR098C-B, YHR007C-A, SOD2, ERG11, YLR227W-B, YER189W, YHR218W, YHL049C, YBL111C, CCW12, CTR3, YJR029W, YGR027W-B, LEU2,
IMD2, CMR3, YKR041W, YDR365W-B, YLR410W-B, YGR161W-B, YFL002W-A, YDR210W-B, YCL019W, YPR203W, YFL065C, YHR214C-C, YHR214C-B, YOR192C-A, NDJ1, YPR158C-D, OYE3, DAP1, YPD1, PXA1, PPT2, GGC1, VID22, STP3, RIM4,
YAR009C, FPR1, SDH9, GND2, COQ6, YLR410W-A, SMF2, FSH1, YGR161W-A, YFL002W-B, YCL020W, GAG1, YLR406C-A, RPL31B, ERG26, VHR1, SKS1, RMI1, RGI2, TAT2, DIS3, SAT4, YER053C-A, MDV1, CPP2,
MET13, YGL007C-A, PMA1, YPR202W, YML133C, PRR2, NOP6, DFP3, YFL064C, VPS71, YLR464W, YEL076C-A, YLL066C, RPS19A, SFG1, PST1, CDC34, YNL284C-B, YNL284C-A, YMR272W-B, STL1, SCS7, ATG5, YRF1-8, YRF1-7,
YRF1-6, YRF1-5, YRF1-3, YRF1-2, YRF1-1, YAP1802, MPC3, ESF1, DAK2, YDR246W-A, VHS1, ERG28, CRM1, TPO1, YDR262W, YEL076C, YEL075C, PMU1, PGM2, PGM1, YPR063C, SPP381, ROX1, RIB7, FBP1,
YRF1-4, TOM70, NCS2, SIP4, DPB11, YFL068W, YER190C-B, TAM41, RME1, YNL054W-B, SNU56, AMD2, DDI3, DDI2, YIL082W-A, YGR109W-B, YGR109W-A, CAB2, YOR394C-A, HMG1, YKL063C, MSN4, YLR154C-G, SDH7, KNS1,
COX19, RPA14, HOM2, YOR316C-A, FAA1, COT1, UIP3, POL5, NAT4, MOT3, MSH4, YPL257W, CLB1, GAL2, DSF1, UTP20, DRE2, PHM7, YNL134C, RRP40, RIB4, LAC1, CAP1, YPR148C, NCE102,
HSP26, RGC1, YLL067C, POR1, ENO2, ENO1, ACO2, ACO1, TDA1, HAS1, AGX1, PRM8, ERV14, IFA38, PLB1, GCD6, YBL029W, YBL029C-A, BNA1, NUP1, KTR1, SCM3, RGT2, CLB6, YOR1,
PXR1, FZO1, DTR1, YJR056C, GPI12, CAT8, YHR086W-A, RTC3, RPF1, YER034W, EDC2, ERG5, MOR1, RPI1, KEI1, PUT4, CIN1, MUD1, TRM13, MRH1, MDH2, YIL165C, YBL044W, MLH2, ECM13,
COR1, STP4, SIT4, PPX1, BTN2, YBR071W, AMN1, SDH2, VID24, RHO5, RGS2, SUN4, SOR2, SOR1, CPR1, YMR046C, YMR045C, YBL005W-B, YBL005W-A, PUP2, PTP3, YLR462W, YJL225C, YIL177C, RIM101,
PEX21, JEN1, DDR2, ISF1, PHO80, IZH2, NIF3, RPL15B, YOR342C, YIL046W-A, SYG1, MET30, YDR261W-B, GAC1, YMR181C, ATR1, MPF1, SUT1, HDA3, AOS1, UPC2, MAG1, DDI1, HSH49, SPS19,
SPS18, SPO24, OAC1, SED1, ADI1, YHR112C, APE4, YGR146C-A, GID8, GAT2, ECL1, ERG1, YLR297W, TIF4631, SWI1, IRC15, YER188C-A, YFL066C, SDS23, OLE1, YNL042W-B, RPS7A, RKI1, WSC2, POP3,
CIT2, NCA3, ASF1, PIL1, IMA4, IMA3, HXT9, YDR170W-A, SEC7, MDJ1, HSP12, FYV6, CAR1, COS111, RBP95, SIA1, BAT2, UFO1, RPM2, PEX25, VRG4, YPL068C, RGL1, FMP45, POG1,
MIT1, SNO4, HSP32, ERR3, ERR2, ERR1, RAD54, EXG1, SML1, NTE1, HUG1, TIP1, NQM1, AXL1, TMA10, YBR298C-A, MAL32, MAL31, MAL12, FAS1, ATP14, ERG25, UBC8, UBC12, UBC11,
SPT7, SPT8, ERG3, YOP1, YAP1, ERG6, TOS8, YDL007C-A, RPT2, YHL050C, WTM1, MSN2, ICS2, CCS1, POT1, BNR1, ECM3, MRX19, LYS20, YBR096W, VPS15, RXT2, YKL096C-B, CWP2, TPO4,
MOD5, USV1, AQY1, SUR1, LCL1, ICY1, CMC4, YIR018C-A, ZEO1, SHR5, NMA1, MDY2, SRP40, PTR2, HOR7, MNN4, YNL190W, LAF1, RPS9A, RPL21B, EDC1, PEX27, VTC4, TIM10, SWE1,
SOM1, SOD1, PRB1, PDR15, PCM1, MNN5, ADO1, HXT16, HXT15, YMR265C, YDR524C-B, SUP45, SNA2, RTN2, RSN1, RBA50, HEM3, CDA2, HCH1, FCY2, YLL053C, YJL107C, SHY1, PCK1, MSP1,
IME2, GRE1, FMP40, AQY2, MAL13, IMA1, GDI1, HIM1, CTL1, SOK2, KGD1, YBR085C-A, SPG4, SCW10, PNO1, NOP15, MID2, MDM32, HXT5, FKS3, ELG1, CYB5, BDH1, FUN14, ERP2,
RCF2, GAT1, FRS2, ARE2, ITR2, ICL1, VHR2, YAR068W, GCN4, YDR034C-A, YGP1, YBR137W, MIG2, MGS1, ALG9, CUP9, LGE1, LEE1, PHM6, PDR16, ELA1, YHR212W-A, CLN1, MET1, BET3,
FAT3, RPS3, YFL067W, YGR067C, RAD16, CYC8, COS3, COS2, MAE1, RSM10, ENA1
